# RNA polymerase II cis-regulatory region sequence-specific DNA binding

Organism: Candida tropicalis MYA-3404
Source: Gene Ontology annotations
Aspect: molecular function
Evidence codes: IEA electronic annotation

Binding to a specific upstream regulatory DNA sequence (transcription factor recognition sequence or binding site) located in cis relative to the transcription start site (i.e., on the same strand of DNA) of a gene transcribed by RNA polymerase II.

Genes annotated directly (3):
- PDC2 (Pdc2p): enables, IEA
- TAC1 (Tac1p): enables, IEA
- ZNC1 (Znc1p): enables, IEA

Identifier: GO:0000978
Parent terms: is a RNA polymerase II transcription regulatory region sequence-specific DNA binding; is a cis-regulatory region sequence-specific DNA binding
